# DG(20:1n9/0:0/24:1n9)

Organism: Homo sapiens
Source: Harmonizome dataset HMDB Metabolites of Enzymes
Set type: metabolite
Association: protein-metabolite associations by manual literature curation
Measurement: association by literature curation

Genes (108):
AGK AKAP13 ARAF ARHGAP29 ARHGAP45 ARHGEF2 ARHGEF28 AWAT1 AWAT2 BRAF CDC42BPA CDC42BPB CDC42BPG CDIPT CDS1 CDS2 CEL CHPT1 CIT DAGLA DAGLB DEF8 DGAT1 DGAT2 DGAT2L6
DGKA DGKB DGKD DGKE DGKG DGKH DGKI DGKK DGKQ GAL3ST1 GMIP KSR1 KSR2 LIPC LIPE LIPF LIPG LPL MOGAT1 MOGAT2 MOGAT3 MYO9B PCYT1A PGS1 PITPNM1
PLCB1 PLCB2 PLCB3 PLCB4 PLCD1 PLCD3 PLCD4 PLCE1 PLCG1 PLCG2 PLCH1 PLCH2 PLCZ1 PLEKHM1 PLEKHM3 PLPP1 PLPP2 PLPP3 PNLIP PNLIPRP1 PNLIPRP2 PNLIPRP3 PNPLA2 PNPLA3 PNPLA4
PRKCA PRKCB PRKCD PRKCE PRKCG PRKCH PRKCI PRKCQ PRKCZ PRKD1 PRKD2 PRKD3 RAF1 RAPGEF2 RASGRP1 RASGRP2 RASGRP4 RASSF1 ROCK1 ROCK2 SGMS1 SGMS2 SLC27A1 STAC3 TNS2
TRPC3 TRPC6 TRPC7 UNC13A UNC13B UNC13C VAV2 VAV3

Link: http://www.hmdb.ca/metabolites/HMDB56219
